microRNA set: CUGAUUU
Species: Homo sapiens
Database: miEAA, miRBase Seed family mature

microRNAs (1):
hsa-miR-29a-5p
